Organism: Homo sapiens
Source: Enrichr library Rare Diseases AutoRIF Gene Lists
Set type: genes associated with a disease
Resource: https://amp.pharm.mssm.edu/geneshot/

Genes (162):
ACE ADA ADIPOQ ADIPOR2 ADM ADRB2 AFP AGA AGL AGPAT2 AGT AIDA AKT2 ALMS1 AMH AMN APOE ARC ASL ASNS BAD BCR BDNF BMP6 BSCL2
C3 CA2 CAD CAV1 CAV3 CAVIN1 CD28 CD34 CD4 CD5 CDC16 CEACAM5 CFP CHIA CRP CYP17A1 CYP19A1 CYP21A2 DBP DR1 EFNB1 EGF EGFR ERBB2 FGF1
FGF2 FGF21 FGF3 FGFR1 FGFR2 FGFR3 FNDC5 GAL GAN GCG GCK GK GLA GLO1 GNAS HBA1 HNF1A HNF1B HP HPS1 HRAS IAPP IGF1 IGF1R IGFBP1
IGFBP3 IL10 INS INSR IRS1 ITCH JAK1 KCNQ1 KIT KLHL27 KLK8 KRT1 KRT10 KRT16 KY LAT LEPR LMNA LMNB2 MAL MARCO MARK2 MARS1 MC4R MKI67
MOS MSC MSN MSX2 MTOR NGF NPC1 NPS OGT PALM PAM PCNA PELO PGD PI3 PIP PLCG1 PLIN1 PNP POMC POR PPARG PRL PTEN PTER
PXN RBP4 RXRA S100A7 SERPINA1 SHBG SLC2A1 SLC2A3 SLC2A4 SLC30A8 SLN SMS SP6 SPARC SRC SRI STAT1 STAT3 STAT6 STS SYP TARS1 TBC1D4 TBX18 TFAP2A
TFAP2C TG TNF TPO TRIO TWIST1 TYR UST VIP VWF WDR62 ZMPSTE24

Gene list: Acanthosis nigricans
